Organism: Mus musculus
Source: Alliance of Genome Resources curated wild-type expression
Aspect: anatomical structure

Genes expressed here (4):
- Mixl1 (Mix paired-like homeobox): (TS11, immunohistochemistry) PMID:24632399; (TS12, immunohistochemistry) PMID:24632399
- Pou5f1 (POU domain, class 5, transcription factor 1): (TS11, immunohistochemistry) PMID:24632399
- Runx1 (runt related transcription factor 1): (TS11, knock-in reporter) PMID:24632399
- T (brachyury, T-box transcription factor T): (TS11, immunohistochemistry) PMID:24632399

Structure: Allantoic Core Domain
Identifier: EMAPA:38137
Parent terms: part of allantois
